Gene set: isoprenoid biosynthetic process
Species: Homo sapiens
Database: Harmonizome dataset GO Biological Process Annotations 2023
Description: The chemical reactions and pathways resulting in the formation of any isoprenoid compound, isoprene (2-methylbuta-1,3-diene) or compounds containing or derived from linked isoprene (3-methyl-2-butenylene) residues. (Gene Ontology, GO_0008299)
Link: http://amigo.geneontology.org/amigo/term/GO_0008299
Set type: biological process
Association: gene-biological process associations from curated gene annotations
Measurement: association by literature curation

Genes (9):
- GGPS1 (geranylgeranyl diphosphate synthase 1)
- PDSS1 (decaprenyl diphosphate synthase subunit 1)
- HMGCR (3-hydroxy-3-methylglutaryl-CoA reductase)
- IDI2 (isopentenyl-diphosphate delta isomerase 2)
- MVK (mevalonate kinase)
- MVD (mevalonate diphosphate decarboxylase)
- IDI1 (isopentenyl-diphosphate delta isomerase 1)
- PDSS2 (decaprenyl diphosphate synthase subunit 2)
- DHDDS (dehydrodolichyl diphosphate synthase subunit)
